Disease: Fanconi anemia complementation group I
Species: Homo sapiens
Database: GenCC gene-disease validity submissions
Identifier: MONDO:0012186

Genes (1):
- FANCI (FA complementation group I): definitive (autosomal recessive, ClinGen) PMID:17452773 PMID:17460694; strong (autosomal recessive, Labcorp Genetics (formerly Invitae)) PMID:17412408 PMID:17452773; definitive (autosomal recessive, G2P) PMID:17452773 PMID:26590883; strong (autosomal recessive, PanelApp Australia) PMID:17452773; 1 more
